negative regulation of toll-like receptor 5 signaling pathway
Gallus gallus, Gene Ontology annotations

Any process that stops, prevents, or reduces the frequency, rate, or extent of toll-like receptor 5 signaling pathway.

Identifier: GO:0034148
Synonyms: negative regulation of TLR5 signaling pathway; negative regulation of toll-like receptor 5 signalling pathway
Parent terms: is a negative regulation of immune system process; is a negative regulation of signal transduction; is a regulation of toll-like receptor 5 signaling pathway
Regulates: negatively regulates toll-like receptor 5 signaling pathway
Aspect: biological process
Evidence codes: IEA electronic annotation

Genes annotated directly (1):
- TNFAIP3 (TNF alpha induced protein 3): involved in, IEA
